# mitotic G2/M transition checkpoint

Organism: Homo sapiens
Source: miEAA, miRPathDB GO Biological process mature

microRNAs (6):
hsa-miR-490-5p, hsa-miR-34a-5p, hsa-miR-15a-5p, hsa-miR-193b-3p, hsa-miR-16-5p, hsa-miR-376c-3p
